# tRNA splicing, via endonucleolytic cleavage and ligation

Organism: Candida tropicalis MYA-3404
Source: Gene Ontology annotations
Aspect: biological process
Evidence codes: IEA electronic annotation

Splicing of tRNA substrates via recognition of the folded RNA structure that brings the 5' and 3' splice sites into proximity and cleavage of the RNA at both the 3' and 5' splice sites by an endonucleolytic mechanism, followed by ligation of the exons.

Genes annotated directly: acts upstream of or within, IEA (5):
CTRG_01540, CTRG_01554, LIG1, SEN2, TPT1

Identifier: GO:0006388
Parent terms: is a RNA splicing, via endonucleolytic cleavage and ligation; is a tRNA processing
